Gene list: regulation of bmp signaling pathway
Species: Homo sapiens
Database: Harmonizome dataset GO Biological Process Annotations 2015
Description: Any process that modulates the frequency, rate or extent of the activity of any BMP receptor signaling pathway. (Gene Ontology, GO_0030510)
Link: http://amigo.geneontology.org/amigo/term/GO:0030510
Set type: biological process

Genes (72):
- ABL1 (ABL proto-oncogene 1, non-receptor tyrosine kinase)
- ACVR2A (activin A receptor type 2A)
- ACVRL1 (activin A receptor like type 1)
- BMP4 (bone morphogenetic protein 4)
- BMPER (BMP binding endothelial regulator)
- BMPR2 (bone morphogenetic protein receptor type 2)
- CCN1 (cellular communication network factor 1)
- CER1 (cerberus 1, DAN family BMP antagonist)
- CHRD (chordin)
- CHRDL1 (chordin like 1)
- CHRDL2 (chordin like 2)
- CRB2 (crumbs cell polarity complex component 2)
- DAND5 (DAN domain BMP antagonist family member 5)
- DKK1 (dickkopf Wnt signaling pathway inhibitor 1)
- ENG (endoglin)
- FBN1 (fibrillin 1)
- FBXL15 (F-box and leucine rich repeat protein 15)
- FKBP8 (FKBP prolyl isomerase 8)
- FOXD1 (forkhead box D1)
- FSTL3 (follistatin like 3)
- FZD1 (frizzled class receptor 1)
- GATA4 (GATA binding protein 4)
- GDF2 (growth differentiation factor 2)
- GDF3 (growth differentiation factor 3)
- GPC3 (glypican 3)
- GREM1 (gremlin 1, DAN family BMP antagonist)
- GREM2 (gremlin 2, DAN family BMP antagonist)
- HES1 (hes family bHLH transcription factor 1)
- HES5 (hes family bHLH transcription factor 5)
- HIPK2 (homeodomain interacting protein kinase 2)
- HOXA13 (homeobox A13)
- HTRA1 (HtrA serine peptidase 1)
- HTRA3 (HtrA serine peptidase 3)
- ILK (integrin linked kinase)
- ITGA3 (integrin subunit alpha 3)
- LEMD3 (LEM domain containing 3)
- MSX1 (msh homeobox 1)
- MSX2 (msh homeobox 2)
- NANOG (Nanog homeobox)
- NOG (noggin)
- NOTCH1 (notch receptor 1)
- NOTCH2 (notch receptor 2)
- PCSK6 (proprotein convertase subtilisin/kexin type 6)
- RBPJ (recombination signal binding protein for immunoglobulin kappa J region)
- SFRP1 (secreted frizzled related protein 1)
- SFRP2 (secreted frizzled related protein 2)
- SKI (SKI proto-oncogene)
- SKOR1 (SKI family transcriptional corepressor 1)
- SMAD2 (SMAD family member 2)
- SMAD4 (SMAD family member 4)
- SMAD6 (SMAD family member 6)
- SMAD7 (SMAD family member 7)
- SMURF1 (SMAD specific E3 ubiquitin protein ligase 1)
- SOST (sclerostin)
- SOSTDC1 (sclerostin domain containing 1)
- SOX11 (SRY-box transcription factor 11)
- SPART (spartin)
- SULF1 (sulfatase 1)
- TCF7L2 (transcription factor 7 like 2)
- TFAP2B (transcription factor AP-2 beta)
- TMPRSS6 (transmembrane serine protease 6)
- TOB1 (transducer of ERBB2, 1)
- TRIM33 (tripartite motif containing 33)
- TWSG1 (twisted gastrulation BMP signaling modulator 1)
- UBE2O (ubiquitin conjugating enzyme E2 O)
- VSIR (V-set immunoregulatory receptor)
- VWC2 (von Willebrand factor C domain containing 2)
- VWC2L (von Willebrand factor C domain containing 2 like)
- WNT1 (Wnt family member 1)
- WNT5A (Wnt family member 5A)
- XIAP (X-linked inhibitor of apoptosis)
- ZNF423 (zinc finger protein 423)
